# LN18

Organism: Homo sapiens
Source: Harmonizome dataset DepMap CRISPR Gene Dependency
Set type: cell line
Association: gene-cell line associations by sensitivity of cell line to gene knockdown
Measurement: relative cell proliferation

Glioblastoma cell line (Cancer Dependency Map)

Genes (368):
CHST5 FOXL1 EID3 CLDN5 FOXF1 TMPO SCN1B RASD2 HDHD3 KASH5 ALX4 SLC41A3 DUSP8 CNR2 IRX3 C16orf46 SIRT2 PGM5 TMEM121B VASH1 HSD17B7 GASK1A ALX1 C19orf47 C1orf159
INPP5K TMEM185B SYNE4 KLHDC8B HEY2 DLX4 GSX2 CLEC18A ERN2 ETV2 DOCK10 THY1 CD7 DIAPH3 FAM178B FAM219A GLI2 WDR13 FOXN3 NIPSNAP1 TENT4B GALNT12 MYF5 CDC14B AVPR1B
PCDHGC3 CXCL14 NUTM2G TBX3 KNCN CCT8L2 KCND1 C16orf95 POU5F2 TSSK1B BICD1 PYGO2 RGS3 OLIG3 MTFP1 CDC42EP4 DYRK1B LAPTM4B FGD3 TRIP10 NUDT2 SEMA6B EFCC1 P2RX3 ANXA8L1
SSH1 CPNE2 TRIM14 RCAN1 TMEM186 MIER3 AHRR VGF LY6G5B MNX1 PPP1R14A ATG2A CAPNS1 NFE2L2 SMIM10 KIFAP3 TAS2R46 LGALS4 FBXO42 LMNB1 SLC16A6 BLTP3A CCNE2 TMT1B CCL25
PRX ITGA9 CYP2S1 NKX2-3 TAL1 PIK3CB TMC8 KALRN TCL1B DEDD ZIC3 SEPTIN2 FAM78B IFT70A CEP152 GAB1 CD276 ADPRS LGALS14 TMIGD3 LYPD3 TM7SF2 KRT38 REEP1 RASL11A
CABP7 PDF ZBED4 ZNF785 CCER2 POSTN TTC38 HOXB5 CBX6 KCNN3 TBC1D24 DSG2 UBAP1L TBC1D10A LNPEP ZW10 TCF21 STUB1 NRIP3 GPANK1 FAS BRINP2 CCDC6 GPR132 SLC29A4
SEC14L6 OR13J1 PEPD SLC25A18 SDHAF1 NFKBID SLC16A3 NHERF2 MAL DPYD CDCA3 STK17A MKRN1 MTRES1 PRKAA2 HORMAD2 DDAH2 MUC16 UBE2E3 CAST ADRA1D CATSPER1 KLHL40 CX3CR1 MTCL1
TMEM201 ARRB1 NUP188 SLC1A2 UROC1 LGI4 PACSIN1 HSD17B8 ECHDC2 RASSF4 DEF8 RNF183 TSNAXIP1 TAF3 CAMKMT IL2 ZNF235 LAMC2 MAP1LC3B HAPLN4 ARF6 NR4A2 C22orf39 MYL11 KMT2B
APLP1 RNF149 SYDE2 RAB6B MTFR2 RAB33A GPR39 TCF20 ARHGEF5 ARMCX3 NKX2-4 ITPRID2 FAM135A PLPP7 PVR FGF13 MAG ESYT1 LTBP3 SLC25A42 IL4R MSANTD3 IGF2 SDF4 CASP7
AGTR1 PLVAP CHCHD3 HCST DENND4B TNFRSF14 ZNF648 FGFBP3 GGN SBSN SNTB2 LAX1 MINDY2 SBK1 HOXD9 HOXB8 CRLF1 SRMS SOWAHC MAP3K3 SOX30 OR1L4 HOMER3 HLA-F APOOL
MCEE GPA33 ZNF827 CCDC43 F13B ERMN TPRN FASN PGPEP1 CCR1 RNFT1 GDF2 CRK ADRB2 OR51B6 DCP1B LCMT1 ZNF792 PKLR CERK ITLN1 TYMP ZNF566 LTAP1 MPRIP
TOMM40L CTRB2 OR5V1 CDC42BPB CDX4 C1QTNF4 PI15 LCA5 OR1N1 STXBP2 SREBF1 GIGYF1 UNC80 TUB FAM222A ZZEF1 TRARG1 HARBI1 NXPE4 PIGO UNC79 ZFAND3 OR6K2 OR1D5 TOR1AIP2
CPD LAIR1 RITA1 KLHL34 EPHB2 TASP1 ZDHHC11 TMEM37 COLGALT1 PNPO CHRM4 ZNF469 MTX3 BBC3 NPB PPL TNIP1 RUNX2 TMEM61 SHISA2 GPR179 CNOT11 NUDT1 SPNS2 AQP5
CPEB2 IFT43 FMNL1 F11R C3orf38 FIS1 ELF4 FAF1 RLN3 ANTKMT PRSS36 MMP25 HSD17B12 C19orf73 ACACA TMEM260 OR2H1 TAF4 GRIN2C THTPA DKK1 CD209 DGCR2 ZNRF4 ZNF282
GJA5 IL17REL GPATCH1 NPFFR1 YIF1B XBP1 PROCR HAS3 ACTBL2 PIK3R2 DCST1 CLTB LYPD6B ACY3 TOR1AIP1 C2orf68 FAM43B MRPL44

Link: https://depmap.org/portal/cell_line/ACH-000819
